Organism: Bos taurus
Source: Gene Ontology annotations
Aspect: molecular function
Evidence codes: IBA biological aspect of ancestor; IEA electronic annotation

Genes annotated directly (2):
- CAP1: enables, IBA
- AKAP5 (A-kinase anchoring protein 5): enables, IEA; IBA

Genes annotated directly: enables, IEA (4):
- AKAP12 (A-kinase anchoring protein 12)
- ADRB2 (adrenoceptor beta 2)
- CALM2 (calmodulin 2)
- ADCY5

GO term: adenylate cyclase binding
Binding to an adenylate cyclase.
Identifier: GO:0008179
Synonyms: adenylyl cyclase binding
Parent terms: is a enzyme binding
